TG(18:4(6Z,9Z,12Z,15Z)/20:4(8Z,11Z,14Z,17Z)/22:6(4Z,7Z,10Z,13Z,16Z,19Z))
Homo sapiens, Harmonizome dataset HMDB Metabolites of Enzymes

Link: http://www.hmdb.ca/metabolites/HMDB55511
Set type: metabolite
Association: protein-metabolite associations by manual literature curation
Measurement: association by literature curation

Genes (34):
APOA1, APOA4, APOA5, APOB, APOC3, APOE, CD36, CEL, CES1, CETP, CPT1A, CPT1B, CPT2, DGAT1, DGAT2, LIPA, LIPC, LIPE, LIPF, LIPG, LPL, MGLL, MOGAT1, MOGAT2, MOGAT3,
MTTP, P4HB, PLB1, PNLIP, PNLIPRP1, PNLIPRP2, PNPLA3, PNPLA4, SLC27A1
